GO term: Mre11 complex
Species: Dictyostelium discoideum
Database: Gene Ontology annotations
Description: Trimeric protein complex that possesses endonuclease activity; involved in meiotic recombination, DNA repair and checkpoint signaling. In Saccharomyces cerevisiae, the complex comprises Mre11p, Rad50p, and Xrs2p; complexes identified in other species generally contain proteins orthologous to the Saccharomyces cerevisiae proteins.
Identifier: GO:0030870
Synonyms: MRN complex; MRX complex; Rad50 complex; RAD50-MRE11-NBN complex; Rad50-Rad32-Nbs1 complex; RMX complex
Parent terms: is a nuclear protein-containing complex
Aspect: cellular component
Evidence codes: IBA biological aspect of ancestor; IEA electronic annotation; ISS sequence or structural similarity

Genes annotated directly (2):
- rad50 (DNA recombination/repair protein): part of, ISS; IBA; IEA
- mre11 (3'-5' exonuclease): part of, IEA; ISS; IBA
